Organism: Homo sapiens
Source: ChEA3 tissue library, pancreas
Content: genes co-expressed with the factor in samples of this tissue

Co-expressed genes (300):
PBDC1, KATNA1, MRPL13, MRPS9, PPIL3, HAUS1, TTC1, CAMKMT, CHAC2, MAIP1, NUP35, YAE1, CDC26, CENPQ, MRPL50, UBLCP1, LL22NC03-80A10.6, RPL26L1, FRG1, ASF1A, ATP5PO, RP11-366M4.1, MRPL16, CWC27, VDAC3,
MED21, MRPL44, MRPL1, PDCL3, RP11-151F5.2, MED7, EXOSC3, RNF181, TRMT10C, ZCCHC10, PSMA6, FAIM, RP11-941H19.2, EIF4EBP3, TIGAR, RIDA, EIF4E2, UBE2L3, MRPL58, POLR2G, RNF8, MYCBP, RIOK1, SNRPB2, ADPRM,
RPL7P33, AK6, RP11-483K5.2, POMP, NDUFA8, RPS3AP49, FTLP3, SKP1, KIAA1586, GPN1, COQ3, BUD31, COMMD10, AP000620.1, RPL7P6, NPM1P48, CALM2, RPL7P59, TXNDC9, MRPL32, MRPS18C, NDUFS4, TIMMDC1, SUB1, SNRPG,
RPL23A, NDUFB3, STX8, H2AZ1, SNRPD3, SSBP1, PSMB7, MRPL40, WDR53, CNIH4, PSMB3, NPM1P42, EEF1E1, BID, ATP23, RBM8A, RP11-734J24.1, TPRKB, MRPL51, SNRPD2, PPWD1, ZNF613, C2orf76, PEX3, RPL21P131,
MAGOHB, RPL7P37, SNRPD1, MPHOSPH6, C6orf52, C14orf119, NSUN3, PDCD10, RPS27AP3, TMA16, RAB28, MTRES1, RTN4IP1, MRPL36, TXNL1, CHCHD4, RPS23, PHAX, PSMA2, SRFBP1, OXNAD1, HDAC8, NUDT5, NFYB, RPL12P1,
TEFM, RNF34, TRIAP1, AC005251.3, AC009362.2, H2AZ2, METTL18, LSM3, MED6, RPL7P24, PSMA4, TMLHE, PDE6D, MRPS22, RPL7P8, BLOC1S5, WDR41, MAT2B, PPID, MEA1, PSMA3, ERCC8, RPL13AP7, TOMM6, MCTS1,
NACA, SWI5, CCDC43, NSA2, DPY30, MAP1LC3B2, RPL17P33, RPL26P19, TMSB4X, SHLD1, PSMA5, SNRPC, NPM1P46, EXOSC7, RPL21P127, SFT2D1, MAD2L1BP, PSMB1, MRPL47, VRK1, MTX2, C1GALT1C1L, RPL7P13, FKBP3, PINX1,
MRPL35, HSP90AA4P, MRPS7, SLIRP, SNRPE, PAK1IP1, ECI2, TFB1M, BANF1P3, FASTKD3, COMMD1, ATPSCKMT, PRPF38A, PRDX6, MFAP1, MRPL39, NPM1P22, RMI1, SDHAF3, MRPS28, CDC123, SUPT4H1, HACL1, PTRH2, SRSF7,
ASTE1, RPL27, THAP1, EXOSC8, RP3-461F17.3, SPRTN, SARNP, RPL23AP3, ENY2, PDHB, RPS23P1, RP11-229M1.2, COX7C, RP11-400K9.1, ATP5PB, ATP5MC3, FANCL, MRPL18, PDZD11, CCNH, COPS8, POLR1F, UBB, COXFA4, BRMS1L,
MRPL22, GTF3C6, POLR1C, POLR3C, RPL21P1, GORAB, RP4-796I17.5, PSMG1, SMIM11B, NIFK, PPIAP2, TIMM8A, DRG1, ARV1, ZC3H15, TRAPPC13, DYNLT1, RWDD2B, RP11-407P2.1, NIF3L1, MRPS23, GTF2H5, RP11-51O6.1, TIMCC, APTX,
CCDC51, PPA2, LSM1, DECR1, MYL12A, GLMN, RPL23AP74, CCDC167, SRR, MRPL15, RP11-220D10.1, TMSB4XP4, CTD-2267D19.4, RPL35AP15, RPL31P1, CTD-2186M15.1, TNFSF4, ATP5F1C, RPL7P12, SNRPEP5, HSPE1, GIN1, RP13-228J13.5, COMMD2, RPL7P15,
CETN3, CDK7P1, CDKL3, NHP2, DHRS7B, COX7B, UQCC5, RP11-212P7.1, RPL17P2, AC096664.1, NDUFV2, PSMB6, SS18L2, DDX59, MDH1, GRPEL1, RP11-312J18.3, SKA2, RPS6P25, SNX24, RAD51C, NPM1P5, UBA3, SKIC8, AMZ2

Transcription factor: ZSCAN16 (zinc finger and SCAN domain containing 16)
